Organism: Drosophila melanogaster
Source: GTRD 18.06
Method: at least one ChIP-seq meta-cluster of the factor in the promoter, -1000 to +100 bp from the transcription start site

Bound genes (257):
mor CG1910 MCTS1 kibra snoRNA:Me28S-A774a tefu asRNA:CR43425 CCT3 Set1 MED26 CG31381 Trf2 hrm mir-4949 ND-AGGG CG14645 CG8026 Sur-8 Abd-B snoRNA:Me18S-A469 GlnRS CG14200 CG3651 Mgat2 FBgn0284250
Zip102B FBgn0039959 CG9853 Samuel CG14434 CG1344 dmpd RIOK2 vir Drat Gmppb CG10343 Crk Mrm2 Sfxn2 CG34253 CaMKI CG9992 H CG14647 shi CG5828 CG14641 CG41378 cana
ATPsynbeta Dbp80 Hml Ugt316A1 nub CG14464 Imp FBgn0260441 inaE asRNA:CR44989 Faf2 muc CG6051 TfIIS Cyt-b5 CG9171 disco sty FBgn0058178 BORCS5 CkIalpha CG10395 oc pths Hcf
FBgn0262511 CG10602 TH1 Cul6 UQCR-11 cpa ND-20 lncRNA:CR44784 Men-b Zyx nuf rdgBbeta shg tRNA:Ala-CGC-1-3 Wdfy2 Rnf11 Adk2 dpr2 snoRNA:Me28S-G3081a Ran Cdc27 tRNA:iMet-CAT-1-5 Tao CG34015 Atg13
ClpP usp CG10465 lncRNA:CR44440 T48 Alg-2 fs(1)h CG3407 asRNA:CR46005 Fbxo42 Tsp42Ed ro CG31998 CG45085 Patsas CG40228 ThrRS nero Vps11 FBgn0039450 d4 vas Axn Axs Uhg1
Klp10A CG12024 Arp10 Ate1 dve SamDC PlexB S6KL CG18259 Hel89B Mgtor toc DIP1 CR44383 ana3 CG44088 solo RpL38 Atf6 CG12054 Ubr1 Dap160 Lamp1 CG11089 Agpat4
Fis1 Lint-1 rux mTor pie Pde8 ksh Maf1 tRNA:Thr-AGT-1-4 Mcr HmgZ ifc CG9776 frj Liprin-alpha sd grn CG10376 Tfb1 Arl4 nan mew mRpL3 snoRNA:Me28S-A774b abs
sxc Pfrx CG6961 retm atms CG3045 mys NTPase eIF4B eEF1alpha1 CtsL4 asRNA:CR44031 Vha68-1 CG33217 CG7326 Ptpmeg CG11076 PolQ beat-Ia RpS28a Vha26 PlexA Ire1 CG13784 CG13551
gw dachs mir-9380 tRNA:iMet-CAT-1-4 CG14762 CG10466 CG40045 RpL21 PMCA lncRNA:CR44712 Gyf CG6425 asl Hsl FBgn0004364 Prosbeta1 homer mei-41 apolpp ATPsynC bdg Grip71 mth Actn Tsp42Ee
sordd1 Hsc70-4 CheB93b CDK2AP1 CG12204 tRNA:Ala-CGC-1-2 cta noi mir-4942 RpS3A CG8839 CG10324 CG31279 cmet mir-4981 MED21 CG8861 Graf Alg9 IntS3 CG4239 Rrp42 Stlk CG6465 eIF4H1
mRpL13 alpha-Cat CG15739 Nuf2 da Ice1 mirr

Factor: Hr78 (Hormone-receptor-like in 78)
